Organism: Caenorhabditis elegans
Source: WormEnrichr library Coexpression Predicted GO Cellular Component 2018
Set type: genes predicted for the term from their co-expression with genes already linked to it

Genes (116):
tag-191, B0524.2, ttbk-2.1, D2024.1, ZK354.6, K11C4.1, alg-4, lsm-6, sucl-2, ant-1.4, gsp-4, psf-1, F59A6.4, T05C12.1, Y38H8A.4, snr-6, F38E1.3, coq-4, elo-8, C28F5.4, spe-44, W02B12.12, C27D8.1, gskl-2, ttbk-2.2,
cdc-25.4, ptp-5.1, htas-1, K06H7.8, M05D6.1, F21F3.2, spch-1, C05C12.1, acdh-4, F41G3.5, acdh-8, sftb-6, exl-1, ZK666.8, C50F4.10, C55B7.10, Y44A6D.5, F26A1.4, Y106G6E.1, K09E4.1, pbs-4, cas-2, C28A5.6, F25F2.1, asg-1,
T15B12.2, smz-1, ttbk-8.2, K07A3.3, cpb-2, cyc-2.2, ZK945.8, H05L14.1, F53C3.1, B0218.5, ZK354.2, F26A1.3, smz-2, C56A3.8, F36H12.9, ZK507.1, R10D12.10, gsp-3, best-12, C14A4.13, C06A8.6, best-6, mrpl-18, ttbk-8.1, spe-55,
C50H2.7, bud-31, paf-1, pck-3, F23C8.8, ZK970.8, msd-1, R13H9.6, frk-1, C49C8.1, pbs-2, fog-3, Y57E12AL.6, tag-344, C08F8.6, klp-17, C14C10.1, ZC581.2, snr-5, alg-3, msd-2, Y39G8C.2, spe-6, D2045.5, B0207.7,
ZK507.3, C34B2.3, msd-4, his-70, F33D11.7, snr-3, spe-41, T05F1.8, M7.7, C27D6.11, T05A7.6, best-11, pbs-7, spch-2, T11F8.4, C09D4.3

Set: intrinsic component of mitochondrial outer membrane (GO:0031306)
